skeletal muscle contraction
Caenorhabditis elegans, Gene Ontology annotations

A process in which force is generated within skeletal muscle tissue, resulting in a change in muscle geometry. Force generation involves a chemo-mechanical energy conversion step that is carried out by the actin/myosin complex activity, which generates force through ATP hydrolysis. In the skeletal muscle, the muscle contraction takes advantage of an ordered sarcomeric structure and in most cases it is under voluntary control.

Identifier: GO:0003009
Parent terms: is a striated muscle contraction; part of musculoskeletal movement
Aspect: biological process
Evidence codes: IBA biological aspect of ancestor

Genes annotated directly (1):
- F19C7.8 (SH3 domain-containing protein): involved in, IBA
